GO term: oncostatin-M-mediated signaling pathway
Species: Bos taurus
Database: Gene Ontology annotations
Description: The series of molecular signals initiated by oncostatin-M (OSM) binding to its receptor on the surface of a target cell, and ending with the regulation of a downstream cellular process, e.g. transcription. OSM can signal via at least two different receptors (a specific receptor and a LIF receptor) to activate different downstream signal transduction pathways.
Identifier: GO:0038165
Synonyms: oncostatin-M signaling pathway; OSM signaling pathway
Parent terms: is a cytokine-mediated signaling pathway
Aspect: biological process
Evidence codes: IEA electronic annotation

Genes annotated directly: involved in, IEA (7):
STAT3, JAK2, CTF1, LIFR, OSMR, IL6ST, OSM
